Organism: Mus musculus
Source: miEAA, NPInter mature

microRNAs (1):
- mmu-miR-146a-5p

microRNA set: NONMMUG026228
